Organism: Drosophila melanogaster
Source: Gene Ontology annotations
Aspect: molecular function
Evidence codes: IDA direct assay

Genes annotated directly (1):
- IP3K2 (Inositol 1,4,5-triphosphate kinase 2): enables, IDA PMID:17284449

GO term: calcium-dependent protein binding
Binding to a protein or protein complex in the presence of calcium.
Identifier: GO:0048306
Parent terms: is a protein binding
